Organism: Gallus gallus
Source: Gene Ontology annotations
Aspect: biological process
Evidence codes: IEA electronic annotation

Genes annotated directly (1):
- ECHDC3 (enoyl-CoA hydratase domain containing 3): involved in, IEA

Further genes annotated to more specific terms (10):
- CTSD (cathepsin D)
- FAM132A (family with sequence similarity 132 member A)
- IGF2 (insulin like growth factor 2)
- LOC107051846 (uncharacterized LOC107051846)
- OSBPL8 (oxysterol binding protein like 8)
- PTPN1 (protein tyrosine phosphatase non-receptor type 1)
- SIRT1 (sirtuin 1)
- SNX5 (sorting nexin 5)
- SORL1 (sortilin related receptor 1)
- ZBTB7B (zinc finger and BTB domain containing 7B)

GO term: positive regulation of cellular response to insulin stimulus
Any process that activates or increases the frequency, rate or extent of cellular response to insulin stimulus.
Identifier: GO:1900078
Synonyms: up regulation of cellular response to insulin stimulus; up-regulation of cellular response to insulin stimulus; upregulation of cellular response to insulin stimulus
Parent terms: is a positive regulation of cellular process; is a positive regulation of response to stimulus; is a regulation of cellular response to insulin stimulus
Regulates: positively regulates cellular response to insulin stimulus
Child terms with annotated genes: positive regulation of insulin receptor signaling pathway (10)
